regulation of respiratory burst
Rattus norvegicus, Gene Ontology annotations

Any process that modulates the rate frequency or extent of a phase of elevated metabolic activity, during which oxygen consumption increases; this leads to the production, by an NADH dependent system, of hydrogen peroxide (H2O2), superoxide anions and hydroxyl radicals.

Identifier: GO:0060263
Parent terms: is a regulation of metabolic process
Regulates: regulates respiratory burst
Child terms with annotated genes: regulation of respiratory burst involved in inflammatory response (7); positive regulation of respiratory burst (7); negative regulation of respiratory burst (7)
Aspect: biological process
Evidence codes: IEA electronic annotation; ISO sequence orthology

Genes annotated directly (3):
- Rac1 (Rac family small GTPase 1): involved in, ISO
- Noxa1 (NADPH oxidase activator 1): involved in, ISO
- Rac2 (Rac family small GTPase 2): involved in, IEA; ISO

Further genes annotated to more specific terms (13):
Ncf1 Apoh Ins2 Jchain Insr Rps19 Clec7a Camk1d Slamf8 Lbp Dusp10 Grn Bcr
